Organism: Drosophila melanogaster
Source: FlyEnrichr library GO Biological Process GeneRIF Predicted zscore
Set type: genes predicted for the term from their co-expression with genes already linked to it

Genes (53):
Als2, Ask1, Atg13, Atg2, CG3632, Chc, Chd1, Dhc64C, dia, dl, DnaJ-1, drpr, Duox, E23, egl, for, gig, Gyc76C, Hsp22, Indy, Ire1, Irk1, Itpr, Khc, klar,
lin, mbc, mib1, Mondo, Mtpalpha, Mtpbeta, Pcf11, Pi3K59F, Pld, Plp, Prestin, raptor, RhoGEF2, rictor, Rme-8, rno, Rok, Sap-r, Sec16, ssp2, Su(dx), Tak1, Tango1, Tnks, TppII,
Trxr1, unc-45, whd

Gene set: negative regulation of reactive oxygen species metabolic process (GO:2000378)
